# DEAFNESS-HYPOGONADISM SYNDROME

Organism: Homo sapiens
Source: DisGeNET, all sources
Class: Disease or Syndrome

Score below 0.1, mostly text-mined (7):
ANK1, CYP2C19, CYP2C9, CYP2C18, HLA-B, LCT, PPARG

UMLS: C1844680
